# MVK

Organism: Homo sapiens
Source: miEAA, NPInter precursor

microRNAs (4):
hsa-mir-448, hsa-mir-148b, hsa-mir-148a, hsa-mir-216b
